thin ventricular wall
Rattus norvegicus, Rat Genome Database, Mammalian Phenotype annotations

decreased depth of the cardiac wall of the heart ventricles

Identifier: MP:0000280
Parent terms: is a abnormal heart ventricle wall thickness
Child terms with annotated genes: decreased heart left ventricle wall thickness (1)

Genes whose perturbation gives this phenotype (2):
- Adamts16 (ADAM metallopeptidase with thrombospondin type 1 motif, 16): PMID:23185005
- Ttn (titin): PMID:27869827

Further genes annotated to more specific terms (1):
Gla
